# MP_SKELETAL_MUSCLE_NECROSIS

Organism: Mus musculus
Source: MSigDB 2026.2.Mm, Mammalian Phenotype Ontology

morphological changes resulting from pathological death of skeletal muscle tissue; usually due to irreversible damage

Members (32):
Ano5 Asnsd1 Cav3 Ccl2 Col6a1 Cryab Des Dmd Dysf Egln2 Fkrp Foxj3 Gt(ROSA)26Sor Itga7 Ky Lama2 Large1 Maml1 Pacsin3 Pfkm Plaa Plec Scn8a Scyl1 Sgcb
Sgcd Sgcg Slc8a3 Stim1 Synm Ttn Vcp

Exact source: MP:0003852
